Organism: Homo sapiens
Source: miEAA, miRPathDB GO Biological process mature

microRNAs (1):
- hsa-miR-433-5p

microRNA set: cellular response to thyroxine stimulus
